# hypermanganesemia with dystonia 1

Organism: Xenopus tropicalis
Source: Alliance of Genome Resources disease annotations
Evidence codes: IEA electronic annotation

A hypermanganesemia with dystonia that is characterized by increased serum manganese, motor neurodegeneration with extrapyramidal features, polycythemia, and hepatic dysfunction and has material basis in homozygous mutation in the SLC30A10 gene on chromosome 1q41.

Associated genes (1):
- slc30a10 (solute carrier family 30 member 10): implicated via orthology, IEA based on SLC30A10 (Hsa)

Identifier: DOID:0080536
Synonyms: dystonia-parkinsonism, hypermanganesemia, polycythemia, and chronic liver disease; Hepatic Cirrhosis, Dystonia, Polycythaemia, and Hypermanganesaemia; Hepatic Cirrhosis, Dystonia, Polycythemia, and Hypermanganesemia; HMDPC; HMNDYT1; Hypermanganesemia with Dystonia, Polycythemia and Cirrhosis
Parent terms: is a hypermanganesemia with dystonia; is a liver cirrhosis; is a polycythemia
